Organism: Mus musculus
Source: Rat Genome Database disease ontology annotations
Evidence codes: IMP mutant phenotype

Genes annotated directly (1):
- Cd1d1 (CD1d1 antigen): exacerbates, IMP PMID:30185591

Further genes annotated to more specific terms (27):
Apoe Atm Ccl2 Ccl20 Ccr5 Ccr6 Cd274 Cxcr3 Eif2ak2 H2-M2 H2-Q4 Ifnb1 Ifng Il10 Il1b Il1rn Il21 Il23a Kdr Ripk3 Rnasel Stat4 Tlr2 Tlr4 Tlr9
Tnf Tnfrsf1a

Disease: Viral Eye Infections
Infections of the eye caused by minute intracellular agents. These infections may lead to severe inflammation in various parts of the eye - conjunctiva, iris, eyelids, etc. Several viruses have been identified as the causative agents. Among these are Herpesvirus, Adenovirus, Poxvirus, and Myxovirus.
Identifier: DOID:9005295
Synonyms: viral eye infection; Viral Ocular Infection; viral ocular infections
Parent terms: is a Eye Infections; is a viral infectious disease
Child terms with annotated genes: herpes simplex virus keratitis (23); cytomegalovirus retinitis (6)
